Disease: autosomal recessive progressive external ophthalmoplegia with mitochondrial DNA deletions 5
Species: Rattus norvegicus
Database: Alliance of Genome Resources disease annotations
Description: A chronic progressive external ophthalmoplegia that has material basis in homozygous or compound heterozygous mutation in the TOP3A gene on chromosome 17p11.2.
Identifier: DOID:0111524
Synonyms: PEOB5; progressive external ophthalmoplegia, autosomal recessive 5
Parent terms: is a Progressive External Ophthalmoplegia with Mitochondrial DNA Deletions, Autosomal Recessive
Evidence codes: IEA electronic annotation

Associated genes (1):
- Top3a (DNA topoisomerase III alpha): implicated via orthology, IEA based on TOP3A (Hsa)
